Organism: Mus musculus
Source: miEAA, miRTarBase mature

microRNAs (6):
mmu-let-7b-5p, mmu-miR-17-5p, mmu-miR-297a-5p, mmu-miR-362-5p, mmu-miR-425-5p, mmu-miR-9-5p

microRNA set: Pbrm1
